Organism: Homo sapiens
Source: ChEA3 tissue library, adipose
Content: genes co-expressed with the factor in samples of this tissue

Co-expressed genes (300):
ZRANB2, PLEKHF2, ZDHHC17, FBXO3, VAMP4, FBXL3, PCMTD2, FAR1, SERINC1, METTL14, TRMT13, MFSD8, TIA1, SACM1L, BNIP2, CEP120, CCDC39, CASD1, CGGBP1, CEP57, CD46, PRKAA1, MDFIC, CRBN, UFL1,
PCNP, TTC33, SEPSECS, SLC25A36, PCMTD1, HMGB1, DYNC1LI2, NR1D2, AC069282.6, ZMYND11, SEPTIN2, ENPP4, IKZF5, LRRCC1, CD164, TMEM168, RNF146, PHF10, SRSF11, SKAP2, PRP4K, OXR1, TBC1D15, FCHO2, ZNF25,
SF3B1, CMPK1, UBL3, PRKAR1A, RBM26, UBXN4, RABL3, U2SURP, CREBL2, ZBTB14, FHIP2A, CCNT2, TM9SF3, AP1S2, ZNF24, CCDC82, ANAPC4, ZNF449, HSD17B11, SENP7, TTC32, LEPROT, C11orf58, IMPG1, SNRNP48,
TAF9B, FANCL, MICU3, NR2C1, MARCHF7, THAP12, ADGRL4, SEPTIN10, SEC62, PLSCR4, CSDE1, POLI, ARGLU1, NEK7, FAM8A1, SEPTIN7, ARL15, NAB1, RAB33B, USP12, ANKRD49, SELENOP, ATF2, SLU7, PAXBP1,
TTC14, FAM107B, LANCL1, ZBTB33, USPL1, TMEM167B, PJA2, ZMAT1, LMBRD1, CREBZF, CTSO, LIG4, CPSF6, ZBTB26, MORF4L1, DPP8, ARHGAP19, NHLRC3, HBP1, CEP44, CCDC50, GPR160, LRRC40, SH3BGRL2, PPM1A,
DCUN1D4, GPBP1, TENT2, TSNAX, RFXAP, ZNF10, YAP1, RCOR3, DNAJB14, KTN1, RHOQ, STX7, CAPZA2, KMT5B, ZNF84, LUC7L2, NUDT12, MTF2, KAT2B, SREK1IP1, BCAP29, CD2AP, CPNE3, RIMKLB, ATG14,
ZNF204P, CCDC68, TSN, CAV1, REEP5, PAFAH1B1, LBR, ZNF326, CDV3, TSPAN12, AGTPBP1, PLS3, TRAPPC6B, DDHD2, KRCC1, ST13, CD36, CCDC14, IQCB1, ABCA11P, HNMT, RP11-488L18.4, RYK, OTUD6B, ALG10B,
EXOC5, ZNF224, PNISR, SPIN1, PNRC2, RIOK3, CERT1, UGP2, SYPL1, IFNAR1, SAXO6, PPP4R3B, CAV2, SH3GLB1, UACA, EIF4E3, ZDHHC21, RNF13, FYTTD1, WWP1, RBM3, ZNF441, BMI1, UPF3B, G2E3,
PPP6C, ODR4, MAGOH2P, TLCD4-RWDD3, AIDA, IGIP, ZBTB1, NXT2, PEX1, GIPC2, DPY19L2P1, RASA2, ZNF33A, N4BP2L1, CBR4, CCDC121, USP1, EFCAB14, MYSM1, NDFIP1, SYCP2, PICALM, CLIC2, OGFRL1, WSB1,
FGL2, ASPH, ANGEL2, SMARCE1, CEBPG, TUBE1, SAP30L, LPGAT1, RCBTB1, CHURC1, LUC7L3, METTL4, ATG4C, PDE6C, LSM14A, CEPT1, FPGT, ECM2, LRRC39, DSG2, DYNLT3, SENP6, CLDND1, CALM1, LPAR6,
RNFT1, FGFR1OP2, RNF138, RNF170, PKN2, ARHGAP42, USP16, TSLIG3B, UBA2, THOC1, RP11-835E18.4, SCML1, EOGT, RCBTB2, CCDC191, PPP2R5C, DDX17, EMC2, GOLGA8N, HNRNPH1, ETAA1, SLC25A40, PPP4R1L, ACBD5, SGCB,
CHMP2B, RNF141, ARL5A, ZNF700, RBL2, MBTD1, KLHDC1, ANKRD29, MYCT1, ITM2B, LRRC70, ZC3H7A, RAP1B, PGGT1B, HECA, UBA5, LIMA1, NUP54, DHX40, RP11-278C7.1, OSBPL9, PPWD1, CAT, CPNE8, FOXN2

Transcription factor: GABPA (GA binding protein transcription factor subunit alpha)
